Gene list: BT-16
Species: Homo sapiens
Database: Enrichr library DepMap CRISPR GeneDependency CellLines 2023
Set type: genes whose CRISPR knockout reduces the fitness of a cancer cell line
Resource: https://depmap.org/

Genes (484):
A3GALT2, ABR, ABRA, ACD, ACSL3, ADPGK, ADPRS, ADSS2, AKIRIN1, AMBRA1, ANKRD65, ANP32E, AP1G2, AQP10, ARF1, ARF6, ARHGAP11A, ARHGEF2, ARHGEF33, ARL4D, ARMC5, ARMC6, ARSA, ATN1, ATP23,
ATP5MC1, ATP5ME, ATP5MG, AURKAIP1, AVEN, BHLHE23, BICD2, BICDL2, BIRC2, BLTP2, BORCS8, BRAP, BRI3, BRIP1, BRK1, BRMS1, C11orf68, C11orf91, C12orf56, C16orf86, C17orf58, C19orf44, C1QBP, C1QTNF4, C9orf78,
CACNB3, CACYBP, CADM1, CAMK2G, CAMKK2, CAPN1, CARM1, CASC3, CCDC12, CCDC88B, CCND3, CCNL2, CCSAP, CD151, CD37, CD68, CDC25A, CDCA3, CDH2, CDK6, CEBPB, CENPP, CEP97, CHCHD3, CHD8,
CHKB, CHST2, CIAO2A, CIB1, CKS2, CLIC1, CLK2, CLUH, COASY, COG2, COG6, COQ2, COX11, COX5B, CPAMD8, CRYGD, CSH2, CTNNA1, CUL2, CYB5B, CYP27B1, CYS1, DDA1, DDN, DDX19A,
DEFB129, DERL2, DFFB, DICER1, DIP2B, DIS3L, DNLZ, DPH2, DPH6, DPY30, DRAP1, DROSHA, DTD2, DVL1, E2F3, EED, EEF1AKMT3, EHD2, EHMT2, EIF3L, EIF4E2, ELL3, EMC1, EMC4, EP300,
EPC1, EPC2, EPHA1, EPN3, EPOP, ERAL1, ERBB2, ERBB4, ESRRA, EXOC2, EXOC8, FAAP100, FAAP20, FAM174C, FAM229A, FAM50A, FANCA, FANCE, FAR2, FBLIM1, FBXL8, FERMT2, FIBP, FKBP1A, FNDC10,
FOSL2, FSCN1, FYRD1, FZD9, GALK1, GATAD2A, GCN1, GCSH, GET4, GLI4, GMNN, GOLGA6B, GPC1, GPI, GPR20, H2AC8, H3-4, H3C1, H3C10, H3C4, H4C3, H4C7, HAP1, HCFC1R1, HEATR6,
HECTD1, HES3, HES7, HJV, HMCES, HMGN1, HNRNPA1, HNRNPA2B1, HNRNPR, HNRNPUL2, HOXB6, HOXC10, HOXC5, HRAS, HROB, HSD11B1L, HSF1, HSPA6, HTRA3, ICE2, IER3IP1, IGLON5, IMPDH2, INO80E, IRF2BP2,
IRS2, ITGB7, ITPK1, JMJD6, KAT7, KCNJ9, KCNK4, KEAP1, KIFC2, KLF16, KLF5, KLF6, KMT2A, KMT2D, KNTC1, KRAS, KRT33A, KRTAP10-9, KRTAP17-1, KRTAP4-3, KRTAP5-5, LAGE3, LAMTOR4, LCN6, LDB1,
LDLR, LENG1, LGALS3BP, LHX4, LIN7A, LIN7C, LLPH, LMNA, LMTK1, LOXL1, LRRC37A3, LRRC45, LST1, LYPLA1, MAIP1, MANF, MAP3K6, MARCHF9, MARCKS, MATN1, MBIP, MCCD1, MDM2, ME2, MEAF6,
MED10, MED19, MED7, METTL17, MEX3A, MIB1, MICOS10, MIIP, MINDY2, MRPL17, MRPL28, MRPL48, MRPL51, MRPL54, MRPL58, MRPL9, MRPS30, MT2A, MTFP1, MUS81, MXRA7, MYG1, MZT2A, NAA38, NABP2,
NAF1, NCKAP1, NCOA4, NDE1, NDUFAF6, NDUFS3, NFE2L2, NFKBIB, NFKBIE, NIPAL2, NISCH, NME2, NME3, NOTUM, NRBP2, NT5C, NUDCD2, NUDT16L1, NUMB, NWD1, NXT1, OR1E2, OR2T2, OVCA2, P3H1,
PAK2, PAQR3, PARS2, PBX2, PCNX3, PDS5A, PDXP, PDZD4, PEF1, PGBDF, PGLS, PHF23, PIK3R2, PLCB3, PLEKHM1, POGZ, POLE3, POLE4, POLR2M, POU2F1, PPA2, PPIH, PPM1G, PRCC, PRKRIP1,
PRMT2, PSME3, PSMG1, PSTK, PTAR1, PTBP1, PTDSS1, PTGES3, PTK2, PTK6, PTPRF, QRICH1, RAB11A, RABL2A, RAD23A, RANBP1, RFXANK, RGP1, RHBDF1, RHOD, RHOF, RILP, RITA1, RNASEH1, RNF168,
RNF207, RNF26, ROPN1L, RPP25L, RRAGA, RSAD1, RSPH9, SACK1C, SACK1E, SCAF1, SCG5, SCNM1, SCYL1, SDHAF1, SEPTIN8, SERF2, SERINC4, SETDB1, SETX, SH3BP5L, SIGLEC11, SIVA1, SLC15A3, SLC25A22, SLC25A28,
SLC25A38, SLC25A5, SLC27A5, SLC29A2, SLC30A1, SLC33A1, SLC39A10, SLC6A17, SLMAP, SMARCA4, SMARCD1, SMG8, SMIM7, SNAP29, SOS1, SOX2, SPACDR, SPCS1, SPMAP1, SPNS1, SPTSSA, SSH2, STAT5A, STIP1, STK3,
STOX1, SUPT20H, SUPT3H, SUZ12, SYNPO2L, TACC3, TADA1, TADA2A, TADA3, TAF11, TAF13, TAF5L, TAF6L, TBC1D10C, TBX2, TCERG1, TCTN2, TDP2, TEDC2, TEN1, TENT5B, TIE1, TIPRL, TLCD1, TM6SF2,
TM9SF1, TMEM11, TMEM179B, TMEM240, TMEM242, TMEM97, TMSB10, TMX2, TNFRSF8, TRIM28, TRIM61, TSFM, TSLIG3B, TTC7A, TTC9C, TWF1, TWNK, UBAP2L, UBE2O, UBE2Q1, UBE2S, UBIAD1, UBR5, UCN, UNC50,
UQCRQ, USE1, USP15, VCL, VMA21, VOPP1, VPS45, VPS52, VPS54, VPS8, WAC, WARS2, WDR44, WNT1, WNT9B, WRAP73, XTBD1, YAP1, YEATS2, YJEFN3, YWHAG, ZBTB45, ZDHHC18, ZDHHC2, ZDHHC20,
ZFC3H1, ZFP41, ZMYM3, ZNF143, ZNF217, ZNF417, ZNF579, ZNF587, ZNF593
